Organism: Homo sapiens
Source: Probes & Drugs

Targets (11):
- GRIN3A (glutamate ionotropic receptor NMDA type subunit 3A): biochemical pActivity 6.09
- GRIN2A (glutamate ionotropic receptor NMDA type subunit 2A): biochemical pActivity 6.09
- GRIN2D (glutamate ionotropic receptor NMDA type subunit 2D): biochemical pActivity 6.09
- CYP1A2 (cytochrome P450 family 1 subfamily A member 2): biochemical pActivity 4.55
- GRIN2C (glutamate ionotropic receptor NMDA type subunit 2C): biochemical pActivity 6.09
- GRIN1 (glutamate ionotropic receptor NMDA type subunit 1): biochemical pActivity 6.09
- GRIN2B (glutamate ionotropic receptor NMDA type subunit 2B): biochemical pActivity 6.09
- CHRM1 (cholinergic receptor muscarinic 1): biochemical pActivity 4.65
- GRIN3B (glutamate ionotropic receptor NMDA type subunit 3B): biochemical pActivity 6.09
- NFKB1 (nuclear factor kappa B subunit 1): biochemical pActivity 5.3
- KDM4E (lysine demethylase 4E): biochemical pActivity 4.72

Compound: d-AP5
